# ZNF418 (zinc finger protein 418)

Organism: Homo sapiens
Source: ChEA3 tissue library, lymphatic
Content: genes co-expressed with the factor in samples of this tissue

Co-expressed genes (300):
PARP15, STX7, BTBD6P1, ZNF107, STRBP, PTPN2P1, ZNF594, ZNF860, TLR7, ESCO1, MS4A1, ZNF587P1, ZNF737, CTD-2245F17.3, BANK1, SMC6, CTB-133G6.1, WDFY4, AC010086.1, HLA-DQA1, CNTRL, COL19A1, ZFP62, FCHSD2, MICAL3,
ITPR1, DMXL1, MS4A14, RALGPS2, MARCHF1, BLK, YES1P1, RPL9P33, PAX5, BLOC1S6, PRAG1, MFN1, RP1-315G1.1, DEPDC5, TSBP1, ST6GAL1, AFF3, FMNL3, CDK14, TLR10, ZNF559-ZNF177, TRAK1, LPAR5, IKZF3, TLR6,
RP11-564A8.4, CD37, ZNF84, ZSCAN29, BTN2A2, SLC38A9, TRIM22, PPM1K, CIITA, ZNF780B, MTMR4, SNX29P1, SP140, GGA2, FSCN2, ZNF253, FP325331.1, RIMBP3C, ZBTB12, NPAP1P6, HLA-DOA, BOD1L1, PTP4A1P3, ZNF439, ZNF441,
NCOA3, ATP2B1, ZNF12, ARID1B, SPG11, RP11-192H23.4, ZNF226, ICE2, OGA, KCNH8, HLA-DMB, RP4-682C21.2, GRK3, RESF1, SCAF11, ZNF678, ADAM28, SEL1L3, GRAPL, SLC12A3, LRRC37A4P, BNIP3P26, LINGO3, TRANK1, MTND5P5,
GS1-124K5.2, TSPYL6, PLEKHG7, BCL2, TPMTP2, RP11-313J2.1, ZSCAN12, FAM53B, TLE3, HLA-DQB1, FCRL1, ZSCAN30, TNFRSF13C, CTA-150C2.20, C15orf40, ZDHHC4P1, ARHGAP24, NPAP1P4, RP4-800G7.3, THAP12P7, GLYATL1B, MYCBP2, CYSLTR1, POU2AF1, OR52N4,
OR52P1, MORC4, AP000769.1, ZNF510, TTN, DNAJC10, ICOSLG, SETBP1, AGGF1P2, RCSD1, ORAI2, OR52B6, POU2F2, CHMP7, ZNF836, ESR2, PDE7A, WDR33, PRKCE, PMS2P3, JADE3, CDK13, CD180, CTC-281F24.3, DENND5B,
ZNF763, AC011816.1, RP11-460N11.2, PRCD, ZNF138, PRSS42P, RABEP1, FAM177B, DCAF16, ZNF268, LARGE2, DOP1A, NCF1B, SIPA1L3, ZNF397, RP11-10L12.2, ZNF880, RABEP2, RP11-815I9.3, ATP9B, RP11-754I20.3, CHRNG, QRSL1, ELK2AP, ZNF814,
ZNF117, OR2T35, USP6NL, CD22, U51561.1, DDX17, VN1R42P, ZNF776, ATP2A3, FAM13B, MORN1, STKLD1, CTD-2561J22.2, MGAT5, ZRSR2P1, ORC4, PCDHGA7, GPR52, TMEM182, RP11-81A1.8, PRR12, FBXW7, CD74, PTBP1P, MAP3K1,
CARNS1, BNIP3P4, SRRM2, AP002381.2, VPS13C, AC002400.1, PIK3C2B, SMG1, AF224669.3, LRRC18, FGD2, RP11-330H6.5, TNRC18P1, ITSN2, RHBDD1, HVCN1, TUT4, JADE2, INPP5D, OSBPL10, MS4A4E, KRR1, AC109486.1, CYBB, ZNF708,
KDM4B, ZBTB12BP, NUDT13, TMEM45A, ZDHHC21, SETX, FAM186B, ANKRD13A, PDLIM1P1, COL9A3, PPIP5K2, BNIP3P41, MTCO1P51, PLD4, ZNF329, RP11-673E1.3, SLC4A5, RP11-562A8.1, ZNF72BP, BTLA, RYKP1, FTOP1, BNIP3P11, ZNF285, TBC1D8B,
UGT8, DDX55, FCMR, RPS3AP30, TMEM131, TBC1D27P, ZNF33BP1, CLEC17A, NTN3, BCAS4, AC083862.6, ZNF726, ZNF551, ZNF320, RHBDF2, SNX29, MARF1, CTD-2192J16.20, LPIN1, RP11-876N24.1, TTC14, ZNF318, SLC22A20P, TNK2, SECISBP2L,
RP11-11M20.2, SPDYE16, ALOX12, EHMT1, RP11-144O23.8, BPTF, ZNF606, ZNF826P, ZNF528, PCF11, SLC2A11, LENG8, VHL, BNIP3P18, HLA-DOB, ZNF585A, BTAF1, ZNF101, ZNF480, RPL41P2, ANKMY1, GLRA3, WASH5P, UVRAG, TMEM154
